Meckel syndrome 1
Mus musculus, Rat Genome Database disease ontology annotations

A Meckel syndrome that has material basis in an autosomal recessive mutation of the MKS1 gene on chromosome 17q22.

Identifier: DOID:0070115
Synonyms: dysencephalia splachnocystica; dysencephalia splanchnocystica; Gruber syndrome; Meckel-Gruber syndrome, type 1; Meckel syndrome type 1; Meckel syndrome type1
Parent terms: is a Meckel syndrome; is a polycystic kidney disease; is a Encephalocele; is a Ciliary Motility Disorders
Evidence codes: IAGP association of genotype and phenotype; ISO sequence orthology

Genes annotated directly (12):
- B9d1 (B9 protein domain 1): ISO from ClinVar PMID:17576681
- B9d2 (B9 protein domain 2): ISO from ClinVar PMID:25741868
- Cc2d2a (coiled-coil and C2 domain containing 2A): ISO from ClinVar PMID:16199547
- Cep290 (centrosomal protein 290): ISO from ClinVar PMID:16199547; ISO from ClinVar PMID:16909394
- Fto (FTO alpha-ketoglutarate dependent dioxygenase): ISO from ClinVar PMID:28492532
- Mks1 (MKS transition zone complex subunit 1): IAGP PMID:19776033; IAGP PMID:21045211; ISO from CTD; 5 more
- Rlig1 (RNA 5'-phosphate and 3'-OH ligase 1): ISO from ClinVar PMID:25741868
- Rpgrip1l (Rpgrip1-like): ISO from ClinVar PMID:17558409
- Tctn1 (tectonic family member 1): ISO from ClinVar PMID:16199547
- Tctn2 (tectonic family member 2): ISO from ClinVar PMID:16199547; ISO from ClinVar PMID:17576681
- Tmem17 (transmembrane protein 17): ISO from ClinVar
- Tmem67 (transmembrane protein 67): ISO from ClinVar PMID:16199547
